Organism: Homo sapiens
Source: Harmonizome dataset GO Molecular Function Annotations 2025
Set type: molecular function
Association: gene-molecular function associations from curated gene annotations
Measurement: association by literature curation

Genes (50):
ANXA1 ANXA2 BAIAP2 BAIAP2L1 BSG CD200 CD47 CDC42EP1 CDH5 CLDN19 CLDN3 CLSTN3 CNN3 CNTN1 CNTN2 CNTN4 CNTN5 CNTN6 CTNND1 DSCAM DSCAML1 EMB EPCAM ESAM IGSF9
IZUMO1 JAM3 KRT18 LRRC4C MYPN NEXN NFASC NPTN NRCAM NTNG2 PAK4 PALLD PDLIM1 PDLIM5 PKP3 PLXNB3 PPP1CA RAB10 ROBO3 ROBO4 S100A11 SIRPA STXBP6 TMOD3 TRIM29

Set: cell-cell adhesion mediator activity
Link: http://amigo.geneontology.org/amigo/term/GO:0098632
